Organism: Homo sapiens
Source: GTRD 20.06 (part 8 of 10)
Method: at least one ChIP-seq meta-cluster of the factor in the promoter, -1000 to +100 bp from the transcription start site

Bound genes, continued:
ENSG00000267598, ENSG00000273046, HNRNPUL1, RNF166, GABARAPL2, ENSG00000262471, ENSG00000272081, AL137798.1, LOC124909496, ENSG00000246596, IGHV1-2, MIR345, AL683813.1, COMTD1, OTOP2, LINC02875, UBE2CP2, GLIPR1L2, RNA5S6, GATAD1, AC055811.1, SLC25A34, MIR182, MED6, PIGU,
THAP7-AS1, DENND5B-AS1, SETBP1, TKTL1, ENSG00000238344, RPL17-C18orf32, HHEX, ANP32E, RANBP17, RPS2P3, H2BC15, ENSG00000279122, AC018638.6, ENSG00000239569, ENSG00000235095, TAF6, BCDIN3D-AS1, LSG1, ANKRD50, FERMT1, CCDC180, ILK, NEBL, TM9SF4, ACTR2,
RBP4, LINC01972, DYRK2, CHRM3-AS2, H2AC11, SLC25A38, PGM5P3-AS1, WIPF3, TMEM62, ZNF165, MIER3, RAP2C-AS1, GPS2, MIR6832, AL365258.1, RMI1, MTHFD2P7, ALKAL2, ENSG00000239899, PEPD, AC007100.1, CD44, CLDND1-AS1, ADAT3, TRIQK,
LAIR1, AL358790.1, DUSP22, MED8, EEIG1, HNRNPMP2, COX20, ENSG00000279296, P2RY11, MIR5091, RRN3, PRDM1, SPEM1, PKLR, SLC14A1, HUNK, ENSG00000250762, AL355073.1, FNDC1-AS1, AC018558.2, KRR1, ENSG00000245281, DCAF4L2, PLEKHG5, SATB1,
ZNF667-AS1, RUSC2, LINC01635, CREBZF, SERINC4, C17orf114, ENSG00000232912, C19orf67, ZNF687, ENSG00000253760, ZNF284, ENSG00000280016, MIR3195, ASTN2, GK5, ATP9B, RPS28, CCNC, ENSG00000251670, ENSG00000279590, STK17A, PTPRD, GIMAP6, FMN2, AL353150.1,
RNVU1-15, ENSG00000236710, TBC1D23, LARS1, IFT80, ADAMTS7, ARFGAP1, RNU1-80P, RPS27A, MTCL2, CHRAC1, LOC124900275, AL359258.2, ZFHX4, NAA40, KIF12, ENSG00000279755, NTAN1, AC091564.2, NBPF14, PKM, LOC101928201, GALNT14, RPL3, CPEB4,
FYRD1, MGST2, AP000781.1, ENSG00000279306, KRTAP5-14P, ALG12, CDK6-AS1, ENSG00000250448, CRYGD, ZNF433, ZBED8, PRAG1, ENSG00000215546, ENSG00000259755, LOC100507384, CEACAM21, SRP19, AUH, CCZ1, ENSG00000238151, TIMM29, DYDC1, ELK3, FGFBP3, UBE2A,
AC109462.3, ENSG00000279086, USF1, TNK1, TSACC, GOLGA2P5, SPRY2, ENSG00000267416, AKIRIN2, C2orf15, LINC00687, ENSG00000272645, MFSD2B, ENSG00000235280, ENSG00000229161, CWF19L1, WDR62, CBFA2T3, LGI3, ZNF606-AS1, FGD3, NUDT10, MIR4435-2HG, ENSG00000182230, TLN1,
MFSD11, ENSG00000242387, SUCLG1, ENSG00000236333, BNIP1, MYOM2, CTHRC1, PADI4, RN7SL443P, RNU7-1, PHPT1, CDK7, RPL10AP4, AC022400.4, SULF2, EIF3H, P3H1, HSPA2-AS1, HOXA-AS3, EFNA3, LINC03126, NRBP1, ZNF91, ENSG00000281873, MYOF,
TRPC2, NPY6R, ENSG00000214264, AL691403.2, AC008443.3, YWHAH, PLPP2, SYNJ2, FXYD7, PIP5K1C, LYNX1, MRPL33, CDC14A, FBXL5, ENSG00000278999, TMEM63A, INTS7, P2RY1, GFPT2, PGBD2, MOCS2, ZNF277, AZU1, ADCK1, AC027644.3,
ENSG00000279369, TP53I3, TRAPPC2LP1, ASS1, COX7C, NCKAP1, RTL10, LINC02166, PSMC6, RN7SL473P, WDR11-DT, GRB2, NFS1, ENSG00000257823, TMSB4X, LINC02870, WTAP, SHISAL2B, KBTBD8, EFTUD2, RN7SL330P, TTI2, RNVU1-28, ABHD3, AKR1C2,
RPS24P12, ZNF683, AC011603.3, NUFIP1, MUS81, LAMTOR3, PSMD11, KLF1, CKM, CAMSAP2, SLC26A11, MIR4659B, POLR3GL, TRIP12, NTAQ1, MIR1258, KTN1, ENSG00000255330, NDFIP1, POU2F3, IGFBP2, PPP1R7, AC022113.1, ENSG00000223878, EIF4A3,
GSDMD, BEND3, CNTN3, NT5C3B, EPS15L1, P3H2, LOC101928924, LOC107984851, PPP1R3D, SCAT8, TMEM168, MOAP1, THOC3, PDLIM2, PET117, NAALADL2, AL031600.3, TSHZ1, PGM2, ENSG00000280240, MIR4310, FAM241B, RCAN1, CDK14, LRRC75B,
TNFAIP8, ZFYVE9, CA7, HINT1, GSTCD, MRPS17P5, KLHDC8A, PRC1, PSORS1C1, LGI1, CPEB2, AC012513.1, STYK1, TRBV14, AC114730.1, ENSG00000261606, CARNMT1, SYTL4, RNF10, ENSG00000156273, ZNF843, SAP30BP, ENSG00000230400, EMG1, LINC01270,
PIWIL4, ENSG00000281674, LOC100419786, ENSG00000243531, ZNF662, AC126696.1, GSE1, DHCR7, CNR2, ENSG00000253919, ZNF200, TAF3, RAB3D, ITPR1, LPP-AS2, HENMT1, SPTLC2, DEPTOR, CLCN7, AP002993.1, INSM2, NDUFA12, ENSG00000235042, CABP5, JADE1,
ZDHHC1P1, INTS4, CHCHD10, ENSG00000267239, AC006111.1, PKIB, TMPRSS15, RNA5SP164, MIR196A1, ENSG00000178631, BEX4, ENSG00000273654, PLEKHG3, CDK2AP1, RN7SL105P, ENSG00000261886, CACNG4, ZNF45, FASN, SYTL5, ATG16L1, GRIK3, CAPN6, PBDC1, PIK3CA-DT,
DRG1, AL162412.1, ANKRD7, FASTKD4, AC245884.1, MIR596, RPS13, ZNF775-AS1, IGF1R, GOLGA7B-DT, AMN1-AS1, ZBTB35, ENSG00000283342, ENSG00000242602, TRPC5, SEPTIN3, ENSG00000272162, ENSG00000182057, STAT4-AS1, ENSG00000267676, ENSG00000274977, BAZ2B, ZC3H11A, SLC34A2, AK2,
AC009309.1, ENSG00000280277, ITPR2, ATP2C2, TEN1, RASGRF1, MTRF1, AL513478.2, RN7SL736P, ZSCAN29, ENSG00000253383, MTRF1L, CTNNBL1, SCAMP1, PRSS8, DIRAS3, ABHD14A-ACY1, LINC03011, CORO7-PAM16, ENSG00000254883, AC010333.3, UBL4A, NOVA1-DT, KRT18P29, LAMP3,
ENSG00000162840, ENSG00000185168, WDR86, FAM168A, ENSG00000237426, TCEAL1, LINC00523, LOC105379100, ENSG00000272192, ENSG00000237990, ZC3H12D, AL117348.1, ALPK2, AC006238.1, ARL2BP, RNVU1-34, C12orf56, RB1-DT, SH3YL1, COBLL1, RYR2, EIF4ENIF1, VCF1, OSBPL9, GBGT1,
SAXO1, SLC27A6, AC016957.2, MPC2, OTOG, NACC1, FHL2, SNX4, CSTF1, TCF7, LCMT2, PGAM5, UQCC4, AC006013.1, AL589843.1, LOC100422513, ANKRD26, GRAP2, ENSG00000260571, SRSF2, ENSG00000280015, ENSG00000248780, LOC100128770, ENSG00000269419, ENSG00000255040,
GSPT1, SLC26A2, LARP4, LINC01366, NDUFV2, AC115522.1, GCNT1, MIR933, CDKAL1, Z97353.2, PAQR3, ZER1, AC076968.1, ENSG00000229782, ENSG00000267570, ARHGEF33, ENSG00000238123, CSNK2A2, GALNT1, SLC4A11, AC104083.1, TFE3, ENSG00000251209, GREB1L, ZFP69B,
RSL24D1, AL078645.1, ZCCHC12, RPSAP19, ENSG00000242242, RNU6-1336P, ENSG00000224897, COQ10A, CERS3, MFAP2, PCDHA11, ENSG00000234008, ICA1L, ABCA5, RPL13P6, SS18L2, RGS4, LOC644909, ENSG00000274167, SLC6A6, DPP10-AS1, PCDH17, TSHZ2, MCF2L, IFFO1,
PIEZO2, AC064853.1, TIPARP, IL33, ZDHHC5, ENSG00000204685, CCDC152, CACFD1, LINC02609, ENSG00000253930, SHCBP1L, ENSG00000224337, TM4SF19-AS1, AHCTF1, C2orf72, TXLNB, PDCD6IPP2, SH3GLB1, AC138466.1, RXFP1, MACIR, URGCP-MRPS24, SNORA13, KDM7A, FAM199X,
TAFA2, TEAD1, ENSG00000276771, ENSG00000238250, PCK1, LOC105371574, RAB39A, RPSAP42, COG8, CDH7, NARS1, DLL3, PENK, AL356441.1, PLPP5, AL450267.1, USP3-AS1, ENSG00000188002, RPUSD4, Telomerase-vert, LINC02980, MIR541, CCDC88C, RAD1, RNA5SP307,
EMC8, AL591167.1, ENSG00000255595, CWH43, GPATCH2L, CXCL16, ASB5, DYNC1LI1, FAM66B, Z97192.1, RPL37P12, WDR43, RASL11B, MON2, RNF14P4, SNHG26, DEFB132, AC108752.1, BIK, ENSG00000204352, ERLIN1, EXOC3L2, MADD, DPH5-DT, CD44-DT,
ENSG00000248295, ENSG00000214812, NFE4, RNF111, ENSG00000269145, CABLES1, ARHGAP42P3, GOT2P6, ENSG00000213232, RPS27AP4, ENSG00000274086, ENSG00000230039, NFU1, GIN1, HOXC13-AS, ENSG00000250600, CDR2, AL645941.3, PPP4R3B-DT, CT75, HJURP, EHD1, MTCO1P58, SYTL2, EEF1D,
SCD, MIR3659HG, AC242426.2, ZNF213-AS1, AL133372.2, C17orf67, ZNF732, GSDMC, ENSG00000231622, TMEM147-AS1, SLC5A9, MIR605, ENSG00000263293, ENSG00000258955, CEP41, ENSG00000278498, LOC730668, ENSG00000236269, ENSG00000267287, RABGGTB, LBX1-AS1, ACTR3C, ZNF396, ENSG00000197744, NOLC1,
LOC124903074, ENSG00000227018, DLX2-DT, H4C3, AC109462.2, KCND1, ENSG00000275201, AL442128.2, ENSG00000004866, SLC39A13, KCNIP1-AS1, ENSG00000256030, ENSG00000213247, KAT2A, ENSG00000213438, ZC2HC1A, ENSG00000236325, FOXD3-AS1, KASH5, AL357793.1, ZNF599, ENSG00000213386, APOBEC3F, IL2RA, WT1-AS,
LOC124902897, PLCD1, AL589990.1, BMP2K-DT, ENSG00000259322, PXMP4, AC091153.4, AL158211.3, ANXA5, MATCAP1, MIR4525, MOCS1, HADHA, SMYD3, MADCAM1, ENSG00000280040, TMEM260, RNU6-8, IQGAP2, MRGPRF-AS1, EPS8L1, AL031598.1, DYNLL1, ETV4, FAM168B,
SYT13, BDH1, HEATR3, MIR4777, LINC02569, CDHR3, ENSG00000149557, TTC23L-AS1, AKAP13, ZNF138, AC130710.1, CHD4, EPM2AIP1, ABCB10, HSPA13, WWC2, VIPR1, LRRC37A5P, LOC390332, AC027601.4, PRKACA, ENSG00000259577, FAM110A, IL5, TUBA4A,
ANAPC11, FAM153CP, ZNF83, LOC124900396, LINC01356, ENSG00000225806, SLC9A3-OT1, STON1, AC092279.1, ALDH5A1, LHB, RNU6-864P, MSX1, BASP1, MIR1249, ENSG00000270084, PANK3P1, LINC00485, SRSF8, BKGD, SMIM7, FGF20, LINC00853, RNASEK-C17orf49, TIMP1,
DPY19L3-DT, TTC23-AS1, ENSG00000229840, ENSG00000249819, ENSG00000253261, CTBP1, LERFS, AC093152.1, ENSG00000270788, ZBTB25, LOC105374655, CBLN3, ZNF429, ENSG00000257303, MAEL, BAD, SRP14-DT, ENSG00000270492, TMX2-CTNND1, IL40, SLC2A2, AC005586.2, PFN4, ENSG00000250496, JRKL,
AP1S3, ENSG00000267153, H1-3, MR1, ADSS2, RPS6KA1, AL137027.1, NENF, ENSG00000250039, AC245088.2, NMRK2, AC019131.1, PSG11, ENSG00000249400, PIWIL1, SNORD84, NOS1AP, FDFT1, RNVU1-31, AP001625.1, SCAF8, LOC105379327, SACK1D, CSNK2B, MIR5684,
UBAP2, ENSG00000197536, SPAG6, LNCTAM34A, MIR4482, PRH2, TNFRSF10C, EPB41, C5orf22, SLA, GPR157, ABCA15P, ENSG00000224807, NPC2, LINC01686, ENSG00000262481, AC099753.1, PGM5P2, CPEB1, MRPL51, ENSG00000260420, H2AC15, ENSG00000237118, GPR107, STEAP3,
SNAP47, CCL4L2, AC113361.1, CCDC178, INHBB, OSGIN2, PPM1B, LILRA5, CREB3L1, C9orf47, MT-ND6, UPF1, ENSG00000283321, LIN54, LINC02761, ENSG00000219700, ZNF304, ZBTB47, FES, C5orf24, AC140118.1, PEG10, CCDC169, CDCA8, XAB2,
LOC105375303, ZNF343, IKBKB-DT, CACNB2, HR, HNRNPK, CANX, TENT5B, KLRK1, ENSG00000230671, ZFHX3, DENND6A-DT, RNU7-96P, SUN1, PROX1-AS1, CLK1, CAAP1, LINC01736, PRR14, ARHGAP20, LAMA1, ENSG00000236555, PLK3, ZMYND10, LOC124900179,
GAS2L1P2, CABP1-DT, ITGA9, AC008906.2, EDIL3, ZBTB2, BMP7, LMO1, ENSG00000243403, CRYBG1, OR4F13P, NEDD1, SAP18, ENSG00000229590, AQP5, PRKG1-AS1, BATF, RBM47, GDE1, MIS12, LOC100288001, PCDHGC3, USP16, IL32, ENSG00000236153,
ARHGEF19, ZNF682, AP000936.1, TMLHE, GSDMB, LOC105370802, ENSG00000280571, IRAG2, FAM184B, THOC1, LRRFIP2, B3GNT6, AL356310.1, CCSAP, ENSG00000225701, RN7SKP64, CCDC51, RAD51B, MRPL1, RPL17, GNG2, IRF9, RABL6, ENSG00000249307, HACD4,
ESD, SPHK2, JAK2, AL928921.1, NPY2R, PMS2P3, ENTPD3, AC008734.2, STEAP1B-AS1, RNA5SP469, TNFRSF13C, KDM4A, PPP3CB, RIBC1, GTPBP3, AC104123.1, LOC105374042, JMJD7, RNF152, ZNHIT2, RIMS3, ZNF385A, SETD1A, ENSG00000267986, FUNDC1,
ENSG00000239445, AL160408.4, TMX1, MISP3, AL132711.1, OLFML1, LOC101929609, ENSG00000165121, SCYL3, SH2D2A, MIR4703, POLE4P1, THAP6, MUTYH, MIR6088, ACTR8, AL079307.2, USH1G, MYOM1, SLC25A53, ENSG00000261459, ENSG00000280087, LINC02069, SPINK2, TWNK,
JPH4, MGA, AC092484.1, PELI2, NSMCE1, DHRS7, KDM3B, TMX2, LYPLA1, RAD52, DST, LINC01852, ENSG00000264714, ENSG00000279126, C3, MXD3, CHST13, IGKC, SCAMP4, PLXNC1, AC025575.1, SNORA48, PLEKHG6, SLC39A8, RN7SL89P,
ATP1B2, SRRM4, TMEM198, ENSG00000235035, C4orf33, TUBGCP5, ZNF410, SLC36A4, GTPBP1, ENSG00000279165, NEAT1, SLC7A11, PLSCR4, SAILR, AC004801.3, CASP2, ENSG00000248334, CHADL, LINC01353, CRCP, GAK, MSC, SACK1A-AS1, MATN1-AS1, MRPL12,
PCDHAC2, ASCC1, DRD1, RPL23AP5, BEGAIN, PHETA2, AC023509.3, TRAV40, GLYR1, CDKN1C, ENSG00000246100, ENSG00000224232, ENSG00000203804, ENSG00000255463, LINC00426, DMPK, HOXD11, VPS28, IGLV2-8, EEF1A1P23, NRIP3-DT, CERS6, LINC01703, HOXA1, GIGYF2,
CAPN10, STPG2, VLDLR, SMASR, WNT11, ECE1-AS1, LOC127814295, TMEM161B-DT, PGGHG, STMN1, AL034428.1, BBS1, ENSG00000258539, TMEM51, DHDH, LINC01639, GON4L, C1GALT1C1, AC080013.5, ENSG00000260565, ENSG00000218586, SEC14L1, ENSG00000277460, LINC00680, KRT8P18,
SIRPA, CARMIL3, MIR373, ENSG00000234699, PPFIA2-AS2, AL691459.1, KDM6B, ORC2, TLR5, RAP2CP1, ITGB8-AS1, SLC25A6, LOC124903435, ENSG00000228530, FAN1, ITM2A, UBE3C, ENSG00000223836, SLC25A44, MIR96, TNFAIP1, CC2D2A, MAD2L1, KRT19P2, AP000721.2,
POU2AF3, PTOV1P1, VWA3A, ENSG00000228043, RAB3GAP2, ACP5, Z97192.3, SFTPC, SSBP4, NOB1, UQCRB, CCDC127, ENSG00000271251, PDXP-DT, RPS21-DT, SCN4B, INTS15, AC125603.4, HSH2D, MT-TI, TTC4, ENSG00000230530, ENSG00000279273, FADS6, DNAAF3-AS1,
ENSG00000259347, UPK3A, AC015712.1, Z98941.1, PGAP1, COL1A2, P2RX5, IPO13, ENSG00000264404, LINC02898, ENSG00000213036, LINC00665, ENSG00000235051, TGIF2, RNU6-1149P, TPD52L3, SNAP25, CMPK1, LINC03143, CAPN1-AS1, ENSG00000258748, PRDM6, DNAJC5, TYW1, RAB35-AS1,
ENSG00000242507, ENSG00000259586, ATP10A, MED31, AL035425.2, ENY2, SNAI3, NEK2, ENSG00000283623, PILRA, KLF5, AC137630.3, NPR3, PDHA1, CHILL1, AC023790.2, PHKG1, PYGB, PGM5, NKAIN4, ZNF771, ARPC5L, OXSR1, ENSG00000255835, DCLRE1B,
CCN3, AL732314.4, SYNPO2, TSLIG2, CUEDC2, SERPINF1, HELZ2, IRF8, AC003991.1, LOC124904984, TH, VCPIP1, LOC100419977, HOXB6, ETV2, LINC01565, CROCC2, ENSG00000258288, ENSG00000178081, ENSG00000257582, KDM1B, AL021026.1, USP47, TBC1D10C, SIVA1,
MAN1B1-DT, WDR70, AP001107.6, SLC2A4RG, ENSG00000273009, AL162258.2, SLTM, ZFAND4, COBL, CUTC, LKAAEAR1, BIRC5, ZNF852, FNBP1, TRAPPC5, CIMIP2C, AC007834.1, ENSG00000257364, NUB1, AL592295.4, MTMR4, AC024575.1, DDHD1, S100PBP, AC105345.1,
NOL4L-AS1, ALDH1A2, ENSG00000269476, RN7SL417P, ZMAT2, ENSG00000261304, DHRS7B, SLC39A9, CLDND1, ZNF415, SFT2D1, SIX3-AS1, C3orf38, ACP3, PIEZO1P1, BRMS1L, CNIH2, RBM10, ZG16B, HEATR6, F2R, USP32, TIMM22, ENSG00000234775, U2SURP,
RPS6KB1, SERPINA5, NEIL2, ENSG00000226666, B3GNT7, USF2, AC138028.6, RPS19P7, D2HGDH, GLRX2, MIR7850, ENSG00000280339, RAB1B, UMPS, BHMT2, HLA-A, SOX30, NBPF25P, YBX3, MT-TS2, PLCH1, CRPPA, PDCD6IP, DCUN1D2, RNU6-163P,
BCAS4, LINC02356, H2AC20, ABRAXAS2, ENSG00000259353, MSH4, NGLY1, AC008395.1, THAP12, ENSG00000280603, LINC00926, ENSG00000266718, MRGBP, MPPED2, SDHAP4, CABLES2, TMEM79, RNU5F-7P, S100A4, ASPHD1, NCBP3, ENSG00000230618, ENSG00000278630, BTBD9, RUNDC1,
ATF6-DT, LINC00570, AC017104.1, ENSG00000223635, ENSG00000224361, AP005432.1, RSU1, ANKRD20A11P, EGR1, LRP11, ENSG00000226779, RNU5A-8P, HOXB8, ASCC3, RBM33-DT, RMC1, PLEKHF1, KRT8P46, MTA3, LINC03234, PSTK, INTS2, ESF1, KMT2D, SIK3,
PALM2AKAP2, FIGN, ANKRD36B, PPP2R1A, HPSE, ENSG00000232848, ENSG00000233442, TEX48, EFR3B, ENSG00000259692, H2AJ, BPNT1, LYPD4, TLNRD1, SERPINE2, FKBP10, AL592464.2, KLHL4, RNU6-7, ENSG00000238290, AL137856.1, NXT1, AL031118.1, AC024451.4, SENP5,
ENSG00000262001, SPIC, AC083862.2, MIR4428, ENSG00000242948, KBTBD12, SNX11, RAB11FIP4, GIPC2, WDR83, AC018529.1, MRPS35, NAT9, TMEM35B, ENSG00000244061, SKP1, CTCF, CAMK2N2, MIR5691, CABIN1, CRY2, AL589765.4, ENSG00000230091, XPOT, ENSG00000233509,
TH2LCRR, ENSG00000232600, ENSG00000215734, NDUFV1-DT, LYPLAL1-DT, ANKS1B, ZCRB1, HSD11B1-AS1, OSBPL6, RNU6-968P, MRPS23, PPDPF, ENSG00000257237, ENSG00000237379, MRPL32, UBE2Q2, POPDC1, NEU1, LINC01812, DDX39A, ADHFE1, KRT85, B4GALT7, CSDC2, CDSN,
AC128687.2, CFAP298-TCP10L, GALNT9, TICAM2, AC009716.1, LINC01305, AC004839.2, ENSG00000214772, ENSG00000233673, MIR4686, FOXO1, NR0B1, ABHD6, ENSG00000231655, BBX, ENSG00000269038, PCYT1A, AC106791.2, USP2, AF111167.1, RN7SL72P, DAPP1, DUS4L, AC008735.4, GEMIN2,
ENSG00000248347, FERRY3, CHMP1B, RN7SL68P, EIF4G1, SEC22B, GPR19, LOC101927551, AC053503.5, ENSG00000213383, ARIH1, IKBKG, MIR4733, BCL11B, ACADSB, MXRA7, STRIT1, MIS18BP1, ZNF98, TAF1D, ABTB3, SYCE2, TEX261, RPS15A, AMOT,
CTBP2, PCDHGA6, ENSG00000260233, LTC4S, ENSG00000236527, RPL21P94, ZDHHC15, BIRC7, MOB4, ENSG00000273015, CD34, RNU1-6P, ADARB2-AS1, RMDN2, ENSG00000231240, PLOD3, NSG2, ENSG00000257094, ENSG00000204434, PI4KA, RABGAP1L, AC108488.1, FOXM1, SOS1, LOC100507053,
YAE1, STAT2, CLEC2B, PDE6B, AL162713.1, ENSG00000173954, AL117378.2, PAK6-AS1, FBXO41, ATXN2-AS, FGD4, CCND1, ENSG00000255533, ENSG00000157021, DDX5, PRKAG2-AS2, MRTFA, SREBF1, ENSG00000228953, ENSG00000237249, AC010157.1, AL158832.1, AC007881.2, HMGA2, ZNF302,
ENSG00000257135, RSPRY1, DGCR2, HNRNPA3, SELENBP1, CAB39L, HCP5, SZRD1, BAK1, RBAKDN, GOT1-DT, MIR3936HG, UBE2C, ENSG00000255138, NFKBIL1, AC016405.2, RBBP6, TMEM106A, DRD4, ZNF704, ENSG00000239443, B4GALT2, ENSG00000279747, AC009163.7, CD40,
TOGARAM2, TTF2, ITIH1, PRTN3, AGA, ENSG00000166272, ST6GALNAC2, ENSG00000233516, B4GALT4, GAS2, TCAP, RPL23AP81, BECN1, CCDC85C, SCAND1, AC008799.2, UBQLN1, ZNF598, FIBCD1, ENSG00000229228, TFB2MP1, ENSG00000144455, CSTPP1, EXO1, BSN-DT,
IFT88, ENSG00000275161, PRR20C, GPM6A, TMIGD3, SULT4A1, RNY1P2, ENSG00000282996, PLEKHJ1, EFCAB14, TDP1, ENSG00000227568, MTMR1, RNU6-236P, RNU5E-6P, RNU6-604P, ENSG00000259066, ENSG00000266149, SPAG16, TMEM87A, POLL, COP1, AC006538.1, TIGD6, PRRC1,
ZNF829, TFDP2, AC006064.5, UQCC2, LONP1, CYLD, SCNN1A, IRF7, ANKRD35, ZNF140, ENSG00000231079, MT-ND4L, ALOX15, DBF4, LOC105379388, NAA38, PTMA, FBXL16, AMOTL2, TM2D2, ENSG00000280022, DYNLT5, ENSG00000251298, AC078828.1, NGF,
MRPL9, AUP1, TMEM109, SNAI1, MCM5, CEP85L, HMX3, LINC01018, ENSG00000229023, IRAK1BP1, CAMK1G, RNF44, EHBP1L1, LOC100420423, SLC35H1, ENSG00000237945, IPO5, AC127024.2, PLAGL2, AC019118.2, AC231533.1, MORC4, HK2-DT, MS4A13, PRPF38B,
ENSG00000258457, SATB2, C2orf68, POGK, CS, BMPR1B, TBATA, LOC124904642, ZNF507, TULP4, HASPIN, CRTC3-AS1, CFLAR-AS1, TERC, ENSG00000267404, SIPA1L1, ANKS6, ENSG00000229766, ABHD12B, LOC105371083, LTK, ERMN, KDM8, RACGAP1, ATXN1L,
MIR8077, ENSG00000108516, ENSG00000280177, DNAL4, TIMM17B, MID2, ENSG00000248727, LPCAT4, F11R, ZNF195, NT5C1B, MSMO1, PHACTR1, SNX32, DNAH1, BGN, SH3BP5, ROM1, AL445531.1, GCNT2P1, NRDE2, AC023034.2, TLR8, ENSG00000229048, INPP1,
RD3, RNA5SP243, POLR3A, ENSG00000235868, INTS6-AS1, ENSG00000213763, ENSG00000280269, ENSG00000232807, PPIP5K2, KLC1, SNORD83B, ARFGEF2, ENSG00000254791, MARCHF1, AL158835.2, PLAC8, SMG1P3, ADAMTS19, ENSG00000254621, ENSG00000267375, CCDC42, PDE4B, EFCAB3, ULK1, ZCCHC4,
CD5L, PCDH12, TPI1P2, CLPB, AC104985.2, SYNGR2, SYN3, ENSG00000249249, VAMP7, RPS2P53, TRIL, IGFL4, RNA5SP492, AC131009.3, FLT3, NKAPP1, RECK, UPP2, SNHG29, ENSG00000250692, UQCRC1, SORD2P, ENSG00000267179, SLC29A3, GHRL,
C16orf95-DT, ENSG00000236278, GPATCH11, ENSG00000249116, UBALD2, LRCH2, RPS3P4, FAM53B, ENSG00000213403, ENSG00000238221, ENSG00000220412, CFD, LINC02432, EIF1, LINC02615, ENSG00000268400, KANK1, CDK3, ENSG00000237854, ABCB6, PPL, EHD4, ENSG00000182000, SMARCA4, PCDHB17P,
CNBD2, CST11, AL139035.1, ZNF728, LCDR, TAF13, GMEB1, CCDC146, MIR4519, SELENOP, AC096540.1, SYVN1, PNP, COL4A5, ERGIC1, AC135178.6, THBS4, F7, COX8C, LRRC77P, SULF1, AC022164.1, PCDH10, ENSG00000278934, RALGAPA2,
KHK, PI4K2B, HS1BP3, TIGAR, NAB1P1, LOC100132834, APBB2, MRPS5, ENSG00000231770, CEP192, OSTC, ENSG00000228839, RXRB, MARCHF5, MAP3K4-AS1, RAET1G, ATP2A2, PLA2G4C, HYPK, AC025287.2, UQCRFS1-DT, XYLT1, ENSG00000203321, TMBIM6, NOL12,
MARK3, ZIC3, GORASP1, CPNE2, VSIR, FILIP1L, ENSG00000229140, DNA2, AC092117.1, ENSG00000197182, ENSG00000255198, YIPF7, OGDHL, IDH1-AS1, AC099567.1, STX16-NPEPL1, TBC1D16, SLC38A2, TMEM120B, C11orf24, NOP2, FAM90A1, MYO1H, LOC124900237, RNA5SP230,
HMGN2, CRYBB2P1, ENSG00000225976, CNNM2, TGM2, CDK13, NICN1, LINC02226, SEPTIN4-AS1, RAC2, ENSG00000251161, TMEM167B-DT, ENSG00000265015, SKIC2, G3BP2, ATG13, ENSG00000231158, MIR3174, ELOVL5, HMCES, PSMB9, NXF1, CHIC1, SRCAP-AS1, MYO1E,
TBC1D31, MANF, HSPA6, AC023946.1, TCP10L, AFAP1L1, CADM2, POLR1A, RPS21, PIP5K1B, RNFT1, NCOR1, DEDD, CTAGE14P, NOTO, PSMD3, CKAP4, RPS19P5, ENSG00000259788, AGR2, DNAJC17, ENSG00000242908, GHR, AC106739.1, SSU72-AS1,
HOXB-AS4, GFRA2, ENSG00000245112, SGSH, FOXN3-AS2, DDX11L9, UBE2F, ENSG00000242411, CEP43, RPL36AP21, TSTD3, FAM187A, ENSG00000233243, FGFR4, PRR23C, ENSG00000234629, ENSG00000225745, TMEM259, TBC1D26, ENSG00000255949, ZNF23, IVD, FIG4, AHCYP2, ADAM10,
FZD10-AS1, AC011466.3, RPL10P9, WWC3, NXPH1, LINC00605, POT1, C2orf69, MTIF3, SNX7, ZCWPW2, C8orf76, AC131934.1, ENSG00000273596, C21orf58, ERN2, AC011840.3, ENSG00000281010, ENSG00000260103, ENSG00000242358, CDK6, ACSF2, YAP1-DT, TBX19, MIR191,
YIF1A, MRPL50, LINC01970, ASF1A, EP400, ENSG00000220347, AC008494.3, AL445237.1, ENSG00000259235, PRX, RIPOR3-AS1, DENND2D, KCTD5, PKIA, SMIM5, TFPT, RPS20P30, SLK, ELP6, ZNF790, ENSG00000259096, ENSG00000282413, NAPRT, PLRG1, PKIG,
ENSG00000270929, E4F1, EBF3, MALAT1, ENSG00000259475, CSTF2, VPS13B-DT, ENSG00000273179, ENSG00000228782, PRSS27, ADGRD1, ENSG00000228982, DCTN4, EGLN2, VGLL2, FEM1C, SLC22A6, RN7SL176P, H2AC12, MIR5188, AURKAIP1, RN7SKP252, UBE2H, MTAP, CKS2,
IQCC, RNU6-409P, LINC01003, SNED1, DUTP6, ENSG00000279520, CCNB1, TGS1, RBPMS, CDK19, ANG, ENSG00000243832, GRAMD4, SEPTIN9-DT, UTP6, DNAJB4, AL034374.1, ENSG00000235108, ENSG00000125385, EML5, ENSG00000215304, GPR17, LRRN2, CEROX1, PRKAR1B,
THUMPD1, GMPR2, LINC03023, SELENOS, AP000785.1, GPR148, ELAVL4, AC096745.2, MAML3, ENSG00000231445, TSPY26P, NAB1, IGFBP4, IGLL1, MT-TF, TMEM95, IQCH, POC5, RN7SL159P, ENSG00000279009, ENSG00000255872, USP22, HLX, RNU5A-5P, KIF19,
CDC42BPB, GUCD1, FSTL1, ADGRG4, HSPB2, QNG1, PIGO, AC084782.1, EPB41L5, MTDHP5, PLPP4, SNORD12C, ARMC8, AJAP1, AC090099.1, MUL1, CCNL2, PLD1, ENSG00000224669, FURIN, RUNDC3A, ITGAM, KLF11, MIR548AI, AC124861.1,
MIR320C1, NR2C2AP, RGL1, TRAV21, ENSG00000228499, S100A2, CAPS2, ENSG00000278083, PHF12, Z82214.1, ENSG00000271558, PCDHGB9P, TRIM5, SPCS2, KBTBD4, LMO2, C7, KIFBP, BAG4, ENSG00000229539, SP140L, AC007656.2, PRKCG, ENSG00000230204, LINC01819,
NKX1-1, ENSG00000229435, ENSG00000230769, MIR6752, LINC00520, AC132872.2, ATP10D, H6PD, ARID2, TGFA, METTL25B, ENSG00000260658, ENSG00000280400, ENSG00000237882, GEMIN5, PMVK, AFDN, TRIM14, ENSG00000229447, ENSG00000269243, ANKRD18B, SMIM10L2A, CFAP97D1, DAZAP2, DYNLT4,
ARL10, ZNF280C, TEX35, AQP4-AS1, ENSG00000213976, PCDHB5, ENSG00000234928, PPP1R16B, SPINK9, ENSG00000258568, CTSV, SEPTIN6, SPC24, PQBP1, LOC400347, CACNA1D, TMEM200A, AC023813.1, ENSG00000274245, ENSG00000215105, ENSG00000237980, BICRA, C9orf153, RTN4IP1, CD79B,
MIR203A, MT1M, IER5L, GLMN, AC139887.4, MEGF10, PAX9, IRX2, ENSG00000219891, UTP3, ZNF395, NCDN, CYP2J2, INO80D, AIG1, PDP2, C12orf75, MAP6D1, ENSG00000267280, CENPF, PRH1, GOLM2, OGFOD3, ZNF485, GASK1A,
DGKH, PABPC3, PAPSS2, ENSG00000225138, VMA12, SLC35B4, TRIM52, ARRDC1, TINF2, MCM3AP, HMGB3P4, ENSG00000271714, AC074135.2, CSRNP3, ENSG00000269954, ENSG00000226608, ENSG00000214347, MIR5696, FKBP14, ENSG00000225880, FLRT3, SNX25P1, ENSG00000272172, CLSTN2, GAB2,
ZNF692-DT, PIANP, MIIP, ARHGEF17-AS1, RPSAP34, ZNF738, B3GNT3, FASTK, ENSG00000270316, ZMYM1, LOC101928188, SYNGR1, PGM2L1, ENSG00000188459, DNAJB5-DT, CCT2, LOC105370921, RBM12, ENSG00000272277, ENSG00000239831, PTPN2, CALCA, CEPT1, ATP12A, CASKIN2,
AC110597.3, GRB14, THBS1, ENSG00000281613, RHOU, FOXP4, TRIM58, RBM46-AS1, PRECSIT, ENSG00000176882, HDGFL1, KLHDC2, USP21, VPS54, RN7SL181P, DOLK, ENSG00000267920, ENSG00000233915, B3GALT9, DCAF17, LIN28A, EMILIN3, B4GALT6, EXOSC1, MS4A7,
DUSP18, TTC5, NCK2, CPD, TUBGCP3, ZSCAN12, RDM1P2, ENSG00000235058, AC015802.4, HOXA13, GABRB2, PDIA5, DEAF1, SLC36A1, CNOT10, ZNF836, PITX1-AS1, SESN1, AP002893.1, CAB39, WASHC2A, MIR4258, LOC105371956, PRMT5-DT, PAX3,
RTCA, LOC105377155, MIR4540, AC013480.1, RAB21, SMUG1, TMEM105, ENSG00000268750, ENSG00000230022, ZNF225, TRGV10, SLC25A10, ADAM29, C1orf162, KCNMB2, PIN4, DDI2, RPL36A, AP001107.5, ENSG00000177173, C8orf82, XPO1, ENSG00000283590, IFITM10, RHOQ,
CRIP1, SLC18B1, TMEM130, RCCD1, ZSCAN18, ZNF595, ENSG00000257489, ENSG00000251440, PLAAT1, TSC22D2, CENPVL3, MIR6761, ATP6V1H, SNUPN, YAF2, NOSIP, POLD2, ENSG00000164053, PLEKHM1, ZP1, STXBP5-AS1, RN7SKP276, PWWP2B, RASSF4, DPF3,
GTF2E2, ENSG00000234036, MIATNB, MTND4P3, POLB, PDCD2L, SMIM30, RN7SL82P, TMEM271, AC004771.3, FITM2, PHKA2, AC078909.1, CDH11, ZNF596, MIR3621, NTS, LRRC8D, ENSG00000235832, LOC101928532, ENSG00000256803, RTRAF, ENSG00000263604, ADNP, MED13L,
CLDN7, CYRIA, MATN3, CRELD1, PTPRK, COL6A4P1, YWHAB, ADH1C, WSCD2, CSGALNACT1-AS1, LOC105371129, ELL, SLC20A2, MYH9-DT, CC2D1A, ZNF551, RNA5SP18, KPNB1, LINC03140, RPL23AP82, MECP2, ENSG00000271266, TSN, VAV2, CCNT2,
LOC124905068, RSPH1, THAP2, AC103876.1, ENSG00000250760, LOC124900242, SAFB2, ZNF540, WNT4, ARL8A, ADORA2A, ENDOG, PPP1R21, AC008735.2, ENSG00000262352, MROCKI, LCEP4, ENSG00000268061, NME7, LINC01679, ADSL, FAM133FP, SMAGP, HK2, SLC35A3,
PALB2, WDFY1, AC108868.2, PEDS1-UBE2V1, TAFA1, ENSG00000231976, ENSG00000277830, NLRP4, NEK8, ARIH2OS, ARMC2, B3GAT1, TLE1, MAN1B1, ENSG00000236008, SLC35D2, AMFR, ENSG00000267188, CCL22, CYGB, SLC35G1, TMEM52B, NRG1, CHIAP2, ENSG00000263345,
IZUMO4, ULBP1, ENSG00000226314, ELAC2, PANK2, POLR1H, THUMPD3, LINC02731, LAX1, FAM3D, SCNN1G, PAMR1, PLEK2, AHR, SCUBE2, TENT5C-DT, PCNX4-DT, ENSG00000245750, DHRS1, CCDC33, MIR548X2, LEKR1, AL021578.1, PHACTR3-AS1, RPS12P13,
CST3, ENSG00000204709, ENSG00000243479, AP000477.1, LCT-AS1, ODAD1, TRAF3IP2-AS1, ENSG00000277217, TMEM210, ENSG00000267751, ZNF442, ENSG00000215165, ENSG00000213731, CORIN, ENTPD8, TOR2A, PNO1, RPL8P4, LINC00567, ENSG00000215512, ADGRL4, LGALS8-AS1, VPS29, RBM4B, FAM107B,
ENSG00000280426, H2AC16, SNX16, AP003119.1, SCAMP2, AC005944.1, TBCA, TIALD, FOXRED1, WDR3, MIR3185, BMPR1AP1, RASEF, ZNF750, EWSAT1, CRTC3, WAPL, SCLY, NOTUM, PKDCC, AC104002.3, MPZL2, CBFA2T2, ATP6V1C2, ESAM-AS1,
AC139530.1, HAS1, UTP11, PGLYRP2, TRPM6, ANKRD20A18P, IFT25, ETNK1, PRSS48, NUCLEOLIN, D21S2088E, ENSG00000272916, FOXE1, NPIPB2, CGREF1, LINC00937, EIF3FP3, LINC01410, ZNF2, TUFT1, ENSG00000215067, LRRC57, NUBPL, OLFML2A, ARF1,
AC015853.2, TFAP4, BAZ2A, C1orf35, CSH2, MCM4, UBE2DNL, STX1A, RALYL, DEMA1, ENSG00000264138, LOC105372253, ITFG2-AS1, ACTN1-DT, OGG1, ENSG00000271741, EIF2B2, ALOX12B, MARCHF10, FDXR, NCOA2, RPL10A, ATPAF2, LOC105372126, ENSG00000228065,
PSMD5, VARS1, SH2D5, SCGB1D2, SELENOV, KMT2B, AC092119.3, SSTR5, H3C8, CHMP1A, STIMATE-MUSTN1, ROR2, PMPCB, ABHD17A, AC134772.1, NCS1, ICAM4, ENSG00000219532, ZNF519, CDK2, ENSG00000271048, SLIT1, LRRC8A, INTS6L, SSU72,
ENSG00000115934, ENSG00000252139, HLA-DMA, NEDD8-MDP1, ZNF613, CELF3, ENSG00000273084, PLEKHA8P1, TIMM17A, EPHA6, ZFP42, TPD52L2, Z93241.1, SPINDOC, RNF19B, LDB1, SCGB3A1, WIPF2, DOCK5, TGFBR1, EMC4, CTSC, PBX2, FDXACB1, NR4A1,
TRMT112, ZBTB49, LINC00896, ENSG00000283602, LINC02193, TMEM158, ENSG00000235013, NDUFA3, ENSG00000224616, GABARAP, FAM170B-AS1, ENSG00000279730, ENSG00000253335, SLC12A5, MAP7, ENSG00000277357, SLC67A1, CCDC137P1, ART1, DFFBP1, ZSCAN22, PGAM1P5, SUPT3H, CEACAM16-AS1, TECPR1,
ENSG00000255992, CPEB1-AS1, ENSG00000251188, TIMP3, LIN9, ENSG00000258829, CRIP2, LEMD3, ZBTB12, PRDX2, SOX21, AC073957.1, RNF113A, AL139412.1, AL031848.1, DCTD, LRFN4, ENSG00000217862, MAP3K6, ZNF552, SLC71A2, GUCY1A2, PRDM16-DT, PPOX, PSTPIP1,
MAST3, ENSG00000271495, NR3C2, MIR1299, NFX1, EEF1E1, PHLPP1, ENSG00000234062, LOC124900469, SCUBE1, COX19, TNFRSF11A, DDX19A, CRISP3, ENSG00000203616, UFC1, ENSG00000258623, ENSG00000250770, H3C7, ENSG00000277269, BHLHE40-AS1, GLS2, PAPOLG, MIR607, BX323046.1,
PARM1, LOC105370997, ENSG00000283010, ENSG00000224476, PABPC4, STYX, ENSG00000260572, VAMP8, GNAT1, NFKBIZ, ENSG00000258101, AC103952.1, PYCARD, ENSG00000249141, MTHFD2, IFT38, ENSG00000283580, ATAD1, ZFYVE26, TSSK1B, CDKN1A, MIRLET7I, UBFD1, IFIT2, BANK1,
ENSG00000276418, AC005695.3, MIR4278, PFDN1P2, FAM91A1, AC091544.4, UQCRB-AS1, STAM, ENSG00000278013, WASF3, FEZF2, RPL36P12, ENSG00000233918, TMEM214, OXSM, COCH, DPPA4, NRL, ALKBH8, CACNB4, TPH2, METRNL, ENSG00000279073, CNTD1, ENSG00000260281,
FKBP3, UBTF, TXNDC16, CDK5R2, TLCD4-RWDD3, TST, FTH1P22, CDH26, TP73, ANKRD30B, ENSG00000265342, CCNY, RHBG, CHURC1, GALNT17, NOP53, ENSG00000279422, PFKFB3-AS1, ENSG00000264187, ROBO3, ENSG00000248817, RTN4RL2, IP6K1, SIDT2, C1orf167,
LOC100533653, RASGRP3, AC083801.2, MAP9, ENSG00000249679, RBAK, PRKAR2A, APBB1, NPHP4, RPUSD1, CCDC82, TNNT2, DNAJA2-DT, CSNK1E, ZMYND15, AL731577.2, TMEM161B, LTBR, TMED10, STEAP2, AC243585.2, AC098614.1, ERP27, SPNS3, AC027601.3

Factor: TRIM28 (tripartite motif containing 28)
